Relations of Homo sapiens VAMP3 in MSigDB transcription factor motif sets, through Pathway Commons

VAMP3 has its expression controlled by AHR; CEBPB; CEBPD; E2F1; HMGA1; IRF1; MAF; MECOM; MEF2A; POU1F1; POU2F1; POU3F2; REPIN1; STAT6; TFAP4; TFDP1; UBP1; ZIC3.